Organism: Rattus norvegicus
Source: Alliance of Genome Resources disease annotations
Evidence codes: IEA electronic annotation

Associated genes (1):
- H6pd (hexose-6-phosphate dehydrogenase (glucose 1-dehydrogenase)): implicated via orthology, IEA based on H6PD (Hsa)

Disease: cortisone reductase deficiency 1
A cortisone reductase deficiency that is characterized by failure to regenerate cortisol via the enzyme 11-beta-hydroxysteroid dehydrogenase which requires NADPH regeneration by hexose-6-phosphate dehydrogenase, resulting in ACTH-mediated adrenal hyperandrogenism. It has material basis in autosomal recessive inheritance of homozygous or compound heterozygous mutation in the hexose-6-phosphate dehydrogenase gene (H6PD) on chromosome 1p36.
Identifier: DOID:0090141
Synonyms: CORTRD1; H6PD-related condition
Parent terms: is a autosomal recessive disease; is a cortisone reductase deficiency
